HOXC5 (Homo sapiens): relations recorded in MSigDB transcription factor motif sets

HOXC5 has its expression controlled by ARNT; CDC5L; CRX; CUX1; DDIT3; ESRRA; FOXC1; FOXM1; GFI1; GTF2A1; GTF2A2; HOXA4; HOXA9; LEF1; MAX; MAZ; MEIS1; MYC; NR3C1; PAX4; PGR; POU2F1; POU6F1; SP1; SREBF1.
HOXC5 has its expression controlled by SRF; STAT5B; TBP; TFCP2; VDR; ZIC3; ZNF384.